# xanthine transmembrane transporter activity

Organism: Drosophila melanogaster
Source: Gene Ontology annotations
Aspect: molecular function
Evidence codes: IMP mutant phenotype

Enables the transfer of xanthine from one side of a membrane to the other. Xanthine (2,6-dihydroxypurine) is a purine formed in the metabolic breakdown of guanine, but is not present in nucleic acids.

Genes annotated directly (1):
- w (white): enables, IMP PMID:117796

Identifier: GO:0042907
Parent terms: is a purine nucleobase transmembrane transporter activity
